Lymph Node-cd141-positive Myeloid Dendritic Cell
Homo sapiens, Enrichr library Tabula Sapiens

Set type: marker genes of a cell type
Resource: https://tabula-sapiens-portal.ds.czbiohub.org/

Genes (100):
RPS7, SRGN, RPLP2, RPS21, RPS13, FTL, B2M, RPL34, C1QA, RPL29, RPS28, RPS3A, RPL21, HLA-DRA, RPS9, MT-CO3, RPL27A, RPL39, FAU, S100A4, TMSB10, RPS15, RPL8, AREG, VIM,
GAPDH, EEF1A1, MT-CYB, RACK1, MT-ND1, RPL26, RPLP1, RPS8, RPL13A, HLA-DRB1, RPS6, CD74, RPL11, LYZ, RPS3, RPS18, RPL30, NACA, RPL18A, MT-CO2, RPS19, HSP90AA1, CEBPD, RPL10A, HLA-DQA1,
TPT1, RPL19, MT-ND4, RPL28, RPL32, ZFP36, RPL35A, RPS24, RPL3, TMSB4X, RPL38, RPL36, UBA52, RPS23, RPL37, RPL37A, RPL9, RPL7A, GPX1, RPS4X, RPS16, RPS14, EIF1, HLA-DPA1, RPS27A,
S100A6, RPL5, RPS11, RPL12, ACTG1, FOS, RPS2, ATP5F1E, PTMA, RPS27, RPS15A, RPL41, MT-CO1, MT-ATP6, TXNIP, C1QB, CST3, RPL6, RPL18, RPL14, RPS29, MT-ND3, HLA-B, FTH1, RPL15
